# RB1

Organism: Homo sapiens
Source: miEAA, TransmiR Transcription factors precursor

microRNAs (67):
hsa-mir-10396a hsa-mir-10522 hsa-mir-106b hsa-mir-12136 hsa-mir-1302-10 hsa-mir-1302-2 hsa-mir-130b hsa-mir-188 hsa-mir-196a-1 hsa-mir-2054 hsa-mir-25 hsa-mir-2909 hsa-mir-301a hsa-mir-301b hsa-mir-30a hsa-mir-3122 hsa-mir-3134 hsa-mir-3150a hsa-mir-3159 hsa-mir-3180-2 hsa-mir-3180-3 hsa-mir-3185 hsa-mir-3198-2 hsa-mir-3648-2 hsa-mir-3662
hsa-mir-3677 hsa-mir-3688-2 hsa-mir-3921 hsa-mir-4485 hsa-mir-449a hsa-mir-449b hsa-mir-454 hsa-mir-4633 hsa-mir-4642 hsa-mir-4671 hsa-mir-4707 hsa-mir-4747 hsa-mir-4784 hsa-mir-508 hsa-mir-5087 hsa-mir-532 hsa-mir-544b hsa-mir-548d-1 hsa-mir-580 hsa-mir-611 hsa-mir-636 hsa-mir-663a hsa-mir-6739 hsa-mir-6749 hsa-mir-6750
hsa-mir-6755 hsa-mir-6770-3 hsa-mir-6782 hsa-mir-6816 hsa-mir-6825 hsa-mir-6852 hsa-mir-6853 hsa-mir-6859-1 hsa-mir-6890 hsa-mir-7-1 hsa-mir-7976 hsa-mir-8083 hsa-mir-8089 hsa-mir-93 hsa-mir-933 hsa-mir-940 hsa-mir-942
